Organism: Homo sapiens
Source: MSigDB 2026.2.Hs, GO biological process

Members (197):
SLC6A5, SLC6A14, SLC28A2, NAPB, SLC29A3, SV2B, STXBP3, GGCX, P2RY1, SLC6A11, SLC18A1, MEF2C, CADPS2, SLC25A18, SLC6A1, SLC1A1, NOS1, TACR2, STX1B, CPLX1, WNT7A, NAPA, OSBPL2, VAMP1, CACNB4,
SNCAIP, CHAT, SV2C, SLC6A12, SYT4, STX19, NRXN2, CPLX3, KCNMB4, CHRNB4, SLC6A9, VAMP2, SYT11, RAP1B, SLC6A19, PRKCB, MCTP2, SLC6A2, SLC6A8, SLC6A7, CASK, BRSK1, GPER1, ADORA2A, DYSF,
PRRT2, LIN7A, SNCA, SLC17A7, PDZD11, SYT5, RAP1BL, SLC17A5, VPS18, HRH3, PTPRN2, CACNA1B, AP2B1, KMO, SLC18B1, GPM6B, SYNGR3, HCRT, DRD2, SLC38A2, GRM4, SYT9, PER2, RPH3AL, PREPL,
FBXO45, CSPG5, CPLX4, RAB5A, SLC6A3, PRKCG, STX2, SLC22A4, DOC2B, GDNF, DVL1, MYOF, STX1A, P2RX1, MCTP1, SLC30A1, SEPTIN5, ATP1A2, SLC6A6, SYN1, LRRK2, CALM3, DRD3, PNOC, ITGB3,
SNAPIN, RIMS3, FBXL20, SLC6A16, RIMS1, EFR3A, NLGN1, UNC13C, DRD4, MICU3, SLC4A8, SLC6A15, DNAJC5, NPY, SYT2, SLC17A8, RIMS2, PPFIA3, SLC1A6, FMR1, SLC32A1, SYT7, SYN2, SYT1, PPP3CA,
SLC29A2, PNKD, SLC22A2, SLC17A6, RAB3A, PIP5K1C, SYT8, LIN7C, RAP1A, TSPOAP1, SLC5A7, SNAP25, STX11, FLOT1, RAB3B, SLC18A3, SLC25A22, SYP, APP, RPH3A, DTNBP1, SLC6A13, SYT12, PRKN, DRD1,
GNAO1, GPR151, CAMK2A, SLC1A2, SLC1A3, GPR158, SLC18A2, FER1L5, SLC22A1, SLC22A3, SNAP47, OTOF, GABRQ, CPLX2, SNAP23, RIMBP2, SYN3, BEST1, ITGB1, SLC6A20, BGLAP, DOC2A, SLC6A4, SLC38A1, BAIAP3,
SNAP29, NRXN1, CHRNA3, SLC29A1, CDK5, RAB3GAP1, SLC1A7, UNC13A, PPFIA2, SNPH, SYNJ1, SYT13, RIMS4, SV2A, SLC29A4, STXBP1, STXBP2, UNC13B, TOR1A, PCLO, LIN7B, CADPS

Set: GOBP_NEUROTRANSMITTER_TRANSPORT
neurotransmitter transport
Exact source: GO:0006836
